GO term: cellular response to muramyl dipeptide
Species: Bos taurus
Database: Gene Ontology annotations
Description: Any process that results in a change in state or activity of a cell (in terms of movement, secretion, enzyme production, gene expression, etc.) as a result of a muramyl dipeptide stimulus. Muramyl dipeptide is derived from peptidoglycan.
Identifier: GO:0071225
Parent terms: is a response to muramyl dipeptide; is a cellular response to nitrogen compound; is a cellular response to oxygen-containing compound
Aspect: biological process
Evidence codes: IEA electronic annotation; ISS sequence or structural similarity

Genes annotated directly (4):
- LDOC1 (LDOC1, regulator of NFKB signaling): involved in, ISS
- RIPK2 (receptor interacting serine/threonine kinase 2): involved in, ISS; IEA
- VIM (vimentin): involved in, ISS; IEA
- NOD2 (nucleotide binding oligomerization domain containing 2): involved in, ISS; IEA

Genes annotated directly: involved in, IEA (6):
ARHGEF2, CHMP5, IRF5, NOD1, PTPN22, TRIM41
